microRNA set: GO0021559 trigeminal nerve development
Species: Rattus norvegicus
Database: miEAA, miRWalk GO mature

microRNAs (1):
- rno-miR-31a-5p
